TRICHOSTATIN A
Homo sapiens, DGIdb

Targets (38):
- ABCB1 (ATP binding cassette subfamily B member 1): NCI
- ALDH1A1 (aldehyde dehydrogenase 1 family member A1): DTC
- ATAD5 (ATPase family AAA domain containing 5): DTC
- BAP1 (BRCA1 associated deubiquitinase 1): CIViC
- BDNF (brain derived neurotrophic factor): NCI
- BHLHE40 (basic helix-loop-helix family member e40): NCI
- BLM (BLM RecQ like helicase): NCI
- BRD4 (bromodomain containing 4): NCI
- CDKN2D (cyclin dependent kinase inhibitor 2D): NCI
- CFTR (CF transmembrane conductance regulator): DTC
- CYP27B1 (cytochrome P450 family 27 subfamily B member 1): NCI
- CYP3A4 (cytochrome P450 family 3 subfamily A member 4): NCI
- EHMT2 (euchromatic histone lysine methyltransferase 2): DTC
- FHIT (fragile histidine triad diadenosine triphosphatase): NCI
- GBA1 (glucosylceramidase beta 1): DTC
- H2AC25 (H2A clustered histone 25): NCI
- H4C16 (H4 histone 16): NCI
- HDAC1 (histone deacetylase 1): inhibitor; DTC, GuideToPharmacology
- HDAC10 (histone deacetylase 10): DTC
- HDAC11 (histone deacetylase 11): DTC
- HDAC2 (histone deacetylase 2): inhibitor; DTC, GuideToPharmacology
- HDAC3 (histone deacetylase 3): inhibitor; DTC, GuideToPharmacology
- HDAC4 (histone deacetylase 4): inhibitor; DTC, GuideToPharmacology
- HDAC5 (histone deacetylase 5): inhibitor; DTC, GuideToPharmacology
- HDAC6 (histone deacetylase 6): inhibitor; DTC, GuideToPharmacology
- HDAC7 (histone deacetylase 7): inhibitor; DTC, GuideToPharmacology
- HDAC8 (histone deacetylase 8): inhibitor; DTC, GuideToPharmacology
- HDAC9 (histone deacetylase 9): inhibitor; CIViC, DTC, GuideToPharmacology
- IDH1 (isocitrate dehydrogenase (NADP(+)) 1): JAX-CKB
- IL2 (interleukin 2): NCI
- PLAU (plasminogen activator, urokinase): NCI
- RB1 (RB transcriptional corepressor 1): JAX-CKB
- SFTPA1 (surfactant protein A1): NCI
- SIRT2 (sirtuin 2): DTC
- SLC25A5 (solute carrier family 25 member 5): NCI
- SMN1 (survival of motor neuron 1, telomeric): DTC
- SMN2 (survival of motor neuron 2, centromeric): DTC
- TNFSF10 (TNF superfamily member 10): NCI
